mesosome
Homo sapiens, Harmonizome dataset COMPARTMENTS Text-mining Protein Localization Evidence Scores

An intracellular, often complex, membranous structure, sometimes with additional membranous lamellae inside, found in bacteria. They are associated with synthesis of DNA and secretion of proteins. (Gene Ontology, GO_0046868)

Set type: cellular component
Association: protein-cellular component associations from automated text-mining of biomedical literature
Measurement: association by text-mining

Genes (19):
- LYZ (lysozyme)
- COLEC12 (collectin subfamily member 12)
- C1QTNF5 (C1q and TNF related 5)
- CYP2C8 (cytochrome P450 family 2 subfamily C member 8)
- MGAM (maltase-glucoamylase)
- PNPT1 (polyribonucleotide nucleotidyltransferase 1)
- ENTPD5 (ectonucleoside triphosphate diphosphohydrolase 5)
- CYP26A1 (cytochrome P450 family 26 subfamily A member 1)
- MGAT4C (MGAT4 family member C)
- COL18A1 (collagen type XVIII alpha 1 chain)
- MMUT (methylmalonyl-CoA mutase)
- CAT (catalase)
- FTL (ferritin light chain)
- FTH1 (ferritin heavy chain 1)
- MDH2 (malate dehydrogenase 2)
- MDH1 (malate dehydrogenase 1)
- G6PD (glucose-6-phosphate dehydrogenase)
- LTF (lactotransferrin)
- NT5E (5'-nucleotidase ecto)
